Organism: Saccharomyces cerevisiae S288C
Source: Alliance of Genome Resources disease annotations
Evidence codes: IEA electronic annotation

Associated genes (1):
- SYM1 (ethanol metabolism protein): implicated via orthology, IEA based on Mpv17 (Mmu)

Disease: Alport syndrome 2
An Alport syndrome that has material basis in homozygous or compound heterozygous mutation in the COL4A3 or the COL4A4 gene, both of which map to chromosome 2q.
Identifier: DOID:0110033
Synonyms: Alport syndrome 2, autosomal recessive; Alport syndrome type 2; ATS2; autosomal recessive Alport syndrome
Parent terms: is a autosomal recessive disease; is a Alport syndrome
